GO0031018 endocrine pancreas development
Homo sapiens, miEAA, miRWalk GO mature

microRNAs (74):
hsa-let-7a-5p, hsa-let-7b-5p, hsa-let-7d-5p, hsa-miR-1-3p, hsa-miR-101-3p, hsa-miR-106b-3p, hsa-miR-124-3p, hsa-miR-125a-5p, hsa-miR-125b-5p, hsa-miR-128-3p, hsa-miR-129-2-3p, hsa-miR-129-5p, hsa-miR-130b-3p, hsa-miR-132-3p, hsa-miR-138-5p, hsa-miR-143-3p, hsa-miR-145-5p, hsa-miR-148b-3p, hsa-miR-149-3p, hsa-miR-151a-5p, hsa-miR-153-3p, hsa-miR-155-5p, hsa-miR-15a-5p, hsa-miR-16-5p, hsa-miR-17-5p,
hsa-miR-182-5p, hsa-miR-183-5p, hsa-miR-185-5p, hsa-miR-186-5p, hsa-miR-191-5p, hsa-miR-192-5p, hsa-miR-193b-3p, hsa-miR-196a-5p, hsa-miR-197-3p, hsa-miR-199a-5p, hsa-miR-199b-5p, hsa-miR-204-5p, hsa-miR-21-5p, hsa-miR-215-5p, hsa-miR-222-3p, hsa-miR-223-3p, hsa-miR-23a-3p, hsa-miR-24-3p, hsa-miR-26a-5p, hsa-miR-26b-5p, hsa-miR-27a-3p, hsa-miR-296-3p, hsa-miR-302a-3p, hsa-miR-302b-3p, hsa-miR-302c-3p,
hsa-miR-302d-3p, hsa-miR-30a-5p, hsa-miR-30b-5p, hsa-miR-30c-5p, hsa-miR-335-5p, hsa-miR-340-5p, hsa-miR-342-3p, hsa-miR-34a-5p, hsa-miR-34b-5p, hsa-miR-34c-5p, hsa-miR-365a-3p, hsa-miR-375-3p, hsa-miR-449a, hsa-miR-451a, hsa-miR-524-5p, hsa-miR-615-3p, hsa-miR-629-5p, hsa-miR-765, hsa-miR-766-3p, hsa-miR-9-5p, hsa-miR-92a-3p, hsa-miR-93-5p, hsa-miR-96-5p, hsa-miR-98-5p
